Organism: Mus musculus
Source: miEAA, miRBase Seed family mature

microRNAs (1):
- mmu-miR-7089-5p

microRNA set: CGUGGGA
